Organism: Aspergillus nidulans FGSC A4
Source: Gene Ontology annotations
Aspect: molecular function
Evidence codes: IBA biological aspect of ancestor; IDA direct assay; IEA electronic annotation; ISS sequence or structural similarity

Genes annotated directly (5):
- ANIA_00699: enables, IEA
- ANIA_06044: enables, IEA
- ANIA_08190 (protein stk47): enables, IEA
- ANIA_08261: enables, IBA; IEA; ISS PMID:9670015
- nimX: enables, IDA PMID:7962194; IBA; IEA

Genes annotated directly: enables, IBA; IEA (4):
ANIA_01867, kin28, ptkA, ssn3

GO term: cyclin-dependent protein serine/threonine kinase activity
Cyclin-dependent catalysis of the reactions: ATP + protein serine = ADP + protein serine phosphate, and ATP + protein threonine = ADP + protein threonine phosphate.
Identifier: GO:0004693
Synonyms: CDK activity; CDK, catalytic subunit activity; cyclin-dependent protein kinase, intrinsic catalyst activity
Parent terms: is a protein serine/threonine kinase activity; is a cyclin-dependent protein kinase activity
